Disease: Langerhans-cell histiocytosis
Species: Xenopus tropicalis
Database: Alliance of Genome Resources disease annotations
Description: A histiocytosis that is characterized by clonal proliferation of Langerhans cells.
Identifier: DOID:2571
Synonyms: generalized histiocytosis; Hand Schueller Christian Disease; Hand Schueller Christian Syndrome; Hand Schüller Christian Disease; Hand Schüller Christian Syndrome; Hashimoto-Pritzger Disease
Parent terms: is a interstitial lung disease; is a histiocytosis
Evidence codes: IEA electronic annotation

Associated genes (1):
- braf (B-Raf proto-oncogene, serine/threonine kinase): implicated via orthology, IEA based on Braf (Mmu)
